Relations of Homo sapiens ORC6 in MSigDB transcription factor motif sets, through Pathway Commons

ORC6 has its expression controlled by GTF3A; SP1; SREBF1.